negative regulation of inflammatory response
Homo sapiens, miEAA, miRPathDB GO Biological process mature

microRNAs (2):
hsa-miR-199a-5p, hsa-miR-503-3p
